Disease: substance abuse
Species: Mus musculus
Database: Alliance of Genome Resources disease annotations
Description: A substance-related disorder that involves a maladaptive pattern of substance use leading to significant impairment in functioning.
Identifier: DOID:302
Synonyms: substance abuses
Parent terms: is a substance-related disorder
Child terms with annotated genes: opioid abuse (23); alcohol use disorder (353); amphetamine abuse (38); cocaine abuse (34); cannabis abuse (11)
Further genes annotated only to more specific terms: 372
Evidence codes: IEA electronic annotation

Associated genes (19):
- Crhbp (corticotropin releasing hormone binding protein): implicated via orthology, IEA based on CRHBP (Hsa)
- Sema3b (sema domain, immunoglobulin domain (Ig), short basic domain, secreted, (semaphorin) 3B): marker via orthology, IEA based on SEMA3B (Hsa)
- Oxtr (oxytocin receptor): implicated via orthology, IEA based on OXTR (Hsa)
- Apol11b (apolipoprotein L 11b): marker via orthology, IEA based on APOL2 (Hsa)
- Apol8 (apolipoprotein L 8): marker via orthology, IEA based on APOL2 (Hsa)
- Htr1a (5-hydroxytryptamine (serotonin) receptor 1A): implicated via orthology, IEA based on HTR1A (Hsa)
- Apol7e (apolipoprotein L 7e): marker via orthology, IEA based on APOL2 (Hsa)
- Htr1b (5-hydroxytryptamine (serotonin) receptor 1B): implicated via orthology, IEA based on HTR1B (Hsa)
- Slc6a4 (solute carrier family 6 (neurotransmitter transporter, serotonin), member 4): implicated via orthology, IEA based on SLC6A4 (Hsa)
- Apol7a (apolipoprotein L 7a): marker via orthology, IEA based on APOL2 (Hsa)
- Apol7b (apolipoprotein L 7b): marker via orthology, IEA based on APOL2 (Hsa)
- Calm2 (calmodulin 2): marker via orthology, IEA based on CALM2 (Hsa)
- Apol9a (apolipoprotein L 9a): marker via orthology, IEA based on APOL2 (Hsa)
- Drd4 (dopamine receptor D4): implicated via orthology, IEA based on DRD4 (Hsa)
- Adra2a (adrenergic receptor, alpha 2a): implicated via orthology, IEA based on ADRA2A (Hsa)
- Apol7c (apolipoprotein L 7c): marker via orthology, IEA based on APOL2 (Hsa)
- Nrg1 (neuregulin 1): implicated via orthology, IEA based on NRG1 (Hsa)
- Cnr1 (cannabinoid receptor 1): implicated via orthology, IEA based on CNR1 (Hsa)
- Apol10b (apolipoprotein L 10B): marker via orthology, IEA based on APOL2 (Hsa)
